HUSH2 complex
Canis lupus familiaris, Gene Ontology annotations

A protein complex that mediates transcriptional silencing of interferon-stimulated genes. In human, it is composed of TASOR2, PPHLN1 and MPHOSPH8.

Identifier: GO:0140286
Parent terms: is a chromatin silencing complex
Aspect: cellular component
Evidence codes: IEA electronic annotation

Genes annotated directly (2):
- MPHOSPH8 (M-phase phosphoprotein 8): part of, IEA
- TASOR2 (transcription activation suppressor family member 2): part of, IEA
